Blood expression cluster 22: Eosinophils - Transcription
Homo sapiens, Human Protein Atlas

Genes (357):
UQCR10, SERPINB2, GAPDHS, EBLN2, FAAP20, FBXL17, NMB, CRYZL1, SCAPER, BAHD1, DOT1L, CCDC163, DDX46, NSFL1C, USP48, AVPI1, MRGBP, ELL2, NOTCH2NLB, LUC7L3, HILPDA, PDK1, TYW1B, ZIK1, NCOR2,
SPECC1, HBA2, PRSS36, MT-ND2, SLC16A14, NFATC2IP, LRRC17, TMEM276-ZFTRAF1, ZNF417, TFAP4, SON, NKAP, DEPDC5, TGS1, ZDHHC12, MACO1, HEXIM2, AMT, MT-ND4L, NUDT4, CHD7, XRN1, SPPL2B, TRIR, TTC7B,
KLHL13, UTP23, AREG, VPS28, MRPS18A, MSRB3, FKBP1B, MYPOP, ARL17B, ANKRD12, ZBTB48, PIP5K1B, LCAT, ATP6V0A2, CTDNEP1, TSR3, PBRM1, ZNF316, RUBCN, FAM222B, MTA1, MEN1, PNPLA4, DEXI, OXER1,
ATRN, PRKRIP1, RUNX1, IDO1, GALNT12, MFF, CCDC142, FRRS1, PIK3R2, ARL8A, SPATC1L, GATA1, NUFIP2, TINF2, ING5, CUTC, CNR2, ANKHD1, TUT4, TFDP2, TMEM260, ZDHHC19, XK, RBM25, SMIM1,
TCEA2, THBS4, DGKD, ZBTB42, SMARCA4, ZFAND3, SIGLEC8, FNDC3B, GATAD1, ATP6V1G1, LSM3, DCAF15, GOLGA4, FMC1, RBM14-RBM4, CENPV, PDLIM1, HIP1, DMAC2L, LIPE, SIAH1, FAAH, ZNF574, RDH14, LSM14B,
LINGO3, TLK2, SMPDL3B, CACNG6, SEMA7A, FAM228B, ZCWPW1, HSD3B7, MGAT3, SMIM29, MT-ATP6, BACE2, C15orf61, GSTM4, SLC2A11, ABCA1, PTMS, MLYCD, GID4, AQR, SPDL1, RAB44, RFXAP, CHPF, ZNF518B,
ZNF165, NDUFC2, RABAC1, FBXW4, SNRNP70, ERC1, ZNF398, PIGM, RCC1, PGP, ABHD18, GTF2F2, ZSCAN29, HVCN1, CDKN2D, IL34, RBM27-POU4F3, C5orf24, ZSWIM1, CEP104, TSLIG3B, ANKRD13A, MRPL51, MBTD1, COL9A2,
PCBD2, MAFK, PPARA, CDK15, ASMTL, CIB3, NBPF11, ABTB2, ZBTB34, TNKS2, NME6, CCNQ, FADS3, MARCKSL1, PLAAT5, TRIP11, CDT1, MYCT1, MED13L, TAF7, ZNF790, RNF229, CBFA2T2, NELFB, CNTN1,
FRG1, CLC, GFI1B, REXO4, ZNF189, FXR2, CC2D1B, ZNF671, TTF1, SECISBP2L, ISCA2, DDAH2, URI1, PRDM2, NAGLU, DNAJB2, ZNF736, ADARB1, HNRNPAB, XPNPEP3, LIAT1, ZHX3, TLE1, CCDC88B, PRPF38B,
NTAN1, CASTOR1, RCOR3, PET100, FBXL20, HSD17B13, RDH13, TMEM38B, SURF1, ALMS1, PEX11G, RICTOR, SGSM2, CNTRL, OVOL3, F8A1, H1-2, ZNF721, EPN2, ZNF75A, TBX1, NUDCD3, ARHGEF7, TNFAIP8, PRKCZ,
MEGF6, CYB5R2, ARGLU1, CHPT1, HIRA, FRY, ATP2A3, ABHD17B, NECTIN4, EPX, MLLT10, ZCCHC3, ZNF439, MGAT5, ISCU, PRDM10, YME1L1, TMEM248, RPS6KB1, HSPA4L, STX6, DCAF10, CCNG2, LAMTOR5, ZNF853,
SETD1A, ARHGEF18, KMT2E, CEP112, CBX4, GGNBP2, IL5RA, ABHD16B, RTF1, CWF19L2, BRI3BP, FNBP4, ZSCAN18, GLYCTK, CD63, PGLYRP3, FLVCR1, DEGS2, USP51, ZNF582, H2AC4, NUTM2E, PRCC, ZNF544, PRKD3,
ENTR1, ENSG00000291313, DNMT3A, CPTP, TMEM225B, SLC24A3, KIF1C, SMG1, ASRGL1, OLIG1, ST3GAL1, KIAA1614, NUTM2G, TVP23C-CDRT4, ATN1, MRPL32, ABHD1, TOR4A, SORD, SLTM, FSAF1, LOC128092246, NIN, BCS1L, RUFY1,
PPP1R9B, EIF5, RBM17, PCM1, UPF3B, GSE1, TRIM65, PDE4D, MT-ND4, SOCS1, C8orf58, COX19, BBX, WIPI1, ENSG00000288841, ZNF567, ZNF865, TEPSIN, RAD9A, GIGYF2, VPS13A, MAMSTR, H2BC13, RNF41, RABGAP1,
TADA2A, ORAI3, ZNF395, FZR1, FAM220A, MT-CO2, NSRP1
